# NAD biosynthesis from 2-amino-3-carboxymuconate semialdehyde

Organism: Saccharomyces cerevisiae
Source: YeastCyc, ConsensusPathDB

Genes (4):
BNA6, NMA1, NMA2, QNS1
